Organism: Homo sapiens
Source: Harmonizome dataset GO Molecular Function Annotations
Set type: molecular function
Association: gene-molecular function associations from curated gene annotations
Measurement: association by literature curation

Genes (7):
GRK4, GRK3, GRK6, GRK1, GRK2, GRK7, GRK5

Set: g-protein coupled receptor kinase activity
Catalysis of the reaction: ATP + G-protein coupled receptor = ADP + G-protein coupled receptor phosphate. (Gene Ontology, GO_0004703)
Link: http://amigo.geneontology.org/amigo/term/GO:0004703
